# GO0004709 map kinase kinase kinase activity

Organism: Homo sapiens
Source: miEAA, miRWalk GO mature

microRNAs (49):
- hsa-let-7a-5p
- hsa-let-7g-5p
- hsa-miR-1-3p
- hsa-miR-103a-3p
- hsa-miR-10a-5p
- hsa-miR-122-5p
- hsa-miR-1226-5p
- hsa-miR-124-3p
- hsa-miR-125a-5p
- hsa-miR-125b-5p
- hsa-miR-128-3p
- hsa-miR-132-3p
- hsa-miR-133a-3p
- hsa-miR-133b
- hsa-miR-146a-5p
- hsa-miR-148a-3p
- hsa-miR-155-5p
- hsa-miR-16-5p
- hsa-miR-17-5p
- hsa-miR-186-5p
- hsa-miR-191-5p
- hsa-miR-192-5p
- hsa-miR-193b-3p
- hsa-miR-196a-5p
- hsa-miR-20a-5p
- hsa-miR-21-5p
- hsa-miR-23b-3p
- hsa-miR-26a-5p
- hsa-miR-26b-5p
- hsa-miR-27a-3p
- hsa-miR-301b-3p
- hsa-miR-30a-5p
- hsa-miR-335-5p
- hsa-miR-34a-5p
- hsa-miR-370-3p
- hsa-miR-374b-5p
- hsa-miR-375-3p
- hsa-miR-378a-5p
- hsa-miR-423-3p
- hsa-miR-520b-3p
- hsa-miR-542-5p
- hsa-miR-615-3p
- hsa-miR-7-5p
- hsa-miR-744-5p
- hsa-miR-769-3p
- hsa-miR-9-5p
- hsa-miR-92a-3p
- hsa-miR-92b-3p
- hsa-miR-93-5p
